# HOXC11 (homeobox C11)

Organism: Homo sapiens
Source: ChEA3, ARCHS4 co-expression library
Content: the 300 genes whose expression follows the factor's most closely across public RNA-seq samples

Co-expressed genes (300):
HOXC10 HOXC13 TFAP2A HOXD11 KAZALD1 ZNF703 HOXC6 HOXC4 HOXD10 FOXC1 HOXC12 HDGF FKBP4 RECQL4 HOXA11 CLPTM1L ESRP2 TRIP13 SLC25A10 SPDEF LRFN4 HOXD9 HOXA10 FOXA1 SAPCD2
CDKN2A EIF4G1 CBX8 PACSIN3 LY6K CDT1 IQGAP3 PKMYT1 MAZ PAQR4 GATA3 IRAK1 PITX1 FOXM1 SAMD11 KRT8 SACK1H HOXD13 UBE2S RHOD KRT18 SMAD6 ZNF768 DYNC2I2 CENPB
ZNF598 SLC2A4RG STC2 ADAM15 AKT1S1 AKT1 PIP5K1A SIX1 ASS1 CCT5 CDRT15P2 RNF40 ANKRD52 HSPB1 E2F1 S100A16 SYDE1 PPP1R14B IRX3 MYO1C PTPA TRAF7 SMARCD2 JPT2 DAG1
XBP1 MYBL2 LRRC59 EPN3 TMEM184A SLC4A2 GIPC1 PKN3 ACTN4 DUS1L ENTR1 PIEZO1 RACGAP1 SLC7A5 DLX4 ALDH3B2 INPPL1 U2AF2 MYOF EIF3B PPIA MYBBP1A RAB1B RABL6 JMJD8
NSUN2 TSSK5P RPP25 KRT19 CDK16 TRPS1 RAD23B HNRNPAB SF3B3 STARD10 IER5L TIGD5 ANLN KRT80 RARG CNOT12 IRX5 HOXB6 BCL9L PRPF19 INCENP NHSL3 GRHL2 TRIP6 INHBB
PRLR CDC42EP1 FIBCD1 CANT1 PGAM5 SLC39A1 HNRNPL RPL8 HOXC9 PAK4 CLUH ANXA2 SLC1A5 CREB3L4 AP1S1 HMG20B CORO1B SCRIB ALYREF CYB561 NME2 HNRNPUL1 ZNF503 LIMA1 GANAB
RAB26 HASPIN ZNF512B NAA10 GNPNAT1 PES1 CAV1 CPS1 HR EIF5A TMEM106C EMP2 PYCR1 ZMYND19 NACC1 PCNX3 RHOC SPACA5B ATAD2 FKBP9 CERS2 CEP55 DDX54 PRC1 HOXB7
RCC1 CCT3 SEMA3C IRF2BP1 DKK1 CSNK1E SF3B4 IPO4 G6PD PHLDA3 GSE1 BLTP2 SSH3 GCN1 NOC2L MAGEA6 BACE2 RPS2 CUEDC1 KCTD3 TRIM37 SEMA3F UBE2M MDH2 LMNB2
ENSA VANGL1 DARS2 TMEM132A SERTAD4 WDR5 RPL4 IARS2 PA2G4 CSDE1 ZBTB45P2 TICRR PLCD3 ZNF217 IPO7 HAGHL UBE2Z PRRC2A CCDC85C APH1A GLP2R ATAD3A LURAP1L ICMT PGP
IGSF3 HDLBP JUP SLC33A2 SSRP1 AMOTL2 SLC39A7 ZNF629 HOXA5 CRTAP GJD3 H2AX TRAP1 TFAP2C PDAP1 SLC38A2 CYC1 AKT2 ESR1 ESPL1 SEC16A NHERF2 PKM RHBDF1 SLC27A4
B4GALT2 MSLNL TONSL MNX1 SIX5 RPL12 TEAD3 IRS4 TPX2 RNF187 KPNB1 CPT1A TNFRSF12A GALNT2 PTPN14 NAXE RPUSD1 EEF2 SETD1A FKBP10 FHL2 KDELR2 RANGAP1 NFIC EME2
UBQLN4 MTA2 MKX ECEL1 RPS2P5 RAC1 GTF3C1 DNAAF5 AP1S2P1 TROAP HOXA13 MLPH BCAS3 ERF ZNF664 KDM5C INTS1 MRPS34 PRKCSH SIX2 PHB1 KIFC1 ERGIC1 RCCD1 TK1
